# desmosome assembly (GO:0002159)

Organism: Mus musculus
Source: miEAA, GO Annotations indirect mature

microRNAs (11):
mmu-miR-466e-3p, mmu-miR-3086-3p, mmu-miR-669f-3p, mmu-miR-467g, mmu-miR-362-5p, mmu-miR-669m-3p, mmu-miR-466n-3p, mmu-miR-741-3p, mmu-miR-297b-3p, mmu-miR-466d-3p, mmu-miR-466a-3p
